GO term: meiotic nuclear division
Species: Bos taurus
Database: Gene Ontology annotations
Description: One of the two nuclear divisions that occur as part of the meiotic cell cycle.
Identifier: GO:0140013
Synonyms: meiosis
Parent terms: is a nuclear division; is a meiotic cell cycle process
Child terms with annotated genes: meiosis I (72); male meiotic nuclear division (27); female meiotic nuclear division (15); meiotic chromosome segregation (45)
Aspect: biological process
Evidence codes: IEA electronic annotation

Genes annotated directly (1):
- RAB24 (RAB24, member RAS oncogene family): involved in, IEA

Further genes annotated to more specific terms (95):
- A0A3Q1LIK2
- A0ACM8Q8X2
- ANKLE1 (ankyrin repeat and LEM domain containing 1)
- ASZ1 (ankyrin repeat, SAM and basic leucine zipper domain containing 1)
- ATM (ATM serine/threonine kinase)
- BAG6 (BAG cochaperone 6)
- BIRC5 (baculoviral IAP repeat containing 5)
- BRCA2 (BRCA2 DNA repair associated)
- BRDT (bromodomain testis associated)
- BRIP1 (BRCA1 interacting helicase 1)
- BRME1 (break repair meiotic recombinase recruitment factor 1)
- BTBD18 (BTB domain containing 18)
- C10H14orf39 (chromosome 10 C14orf39 homolog)
- C3H1orf146 (chromosome 3 C1orf146 homolog)
- CENPS (centromere protein S)
- CENPX (centromere protein X)
- CNTD1 (cyclin N-terminal domain containing 1)
- DCAF13 (DDB1 and CUL4 associated factor 13)
- DDX4 (DEAD-box helicase 4)
- DMC1 (DNA meiotic recombinase 1)
- DNMT3L (DNA methyltransferase 3 like)
- ERCC4 (ERCC excision repair 4, endonuclease catalytic subunit)
- ESPL1 (extra spindle pole bodies like 1, separase)
- FANCD2 (FA complementation group D2)
- FANCM (FA complementation group M)
- FIGNL1 (fidgetin like 1)
- FIRRM (FIGNL1 interacting regulator of recombination and mitosis)
- FOXJ2 (forkhead box J2)
- G3MYU8
- GOLGA2 (golgin A2)
- GSK3B (glycogen synthase kinase 3 beta)
- HFM1 (helicase for meiosis 1)
- HORMAD1 (HORMA domain containing 1)
- HORMAD2 (HORMA domain containing 2)
- HSF2BP (heat shock transcription factor 2 binding protein)
- HSF5 (heat shock transcription factor 5)
- IHO1 (interactor of HORMAD1 1)
- KASH5 (KASH domain containing 5)
- KCTD19 (potassium channel tetramerization domain containing 19)
- KNL1 (kinetochore scaffold 1)
- M1AP (meiosis 1 associated protein)
- MAEL (maelstrom spermatogenic transposon silencer)
- MARF1 (meiosis regulator and mRNA stability factor 1)
- MEI4 (meiotic double-stranded break formation protein 4)
- MEIOC (meiosis specific with coiled-coil domain)
- MND1 (meiotic nuclear divisions 1)
- MSH5 (mutS homolog 5)
- NDC80 (NDC80 kinetochore complex component)
- PSMC3IP (PSMC3 interacting protein)
- PTTG1 (PTTG1 regulator of sister chromatid separation, securin)
- RAD51 (RAD51 recombinase)
- RAD51C (RAD51 paralog C)
- RAD51D (RAD51 paralog D)
- RBM46 (RNA binding motif protein 46)
- RMI1 (RecQ mediated genome instability 1)
- RNF212 (ring finger protein 212)
- RNF212B (ring finger protein 212B)
- ROCK1 (Rho associated coiled-coil containing protein kinase 1)
- RPL10 (ribosomal protein L10)
- RPL10L (ribosomal protein L10 like)
- SGO1 (shugoshin 1)
- SGO2 (shugoshin 2)
- SHCBP1L (SHC binding and spindle associated 1 like)
- SHOC1 (shortage in chiasmata 1)
- SIRT7 (sirtuin 7)
- SKA1 (spindle and kinetochore associated complex subunit 1)
- SKA2 (spindle and kinetochore associated complex subunit 2)
- SKA3 (spindle and kinetochore associated complex subunit 3)
- SKP1 (S-phase kinase associated protein 1)
- SLC25A31 (solute carrier family 25 member 31)
- SMC4 (structural maintenance of chromosomes 4)
- SPATA22 (spermatogenesis associated 22)
- SPIRE2 (spire type actin nucleation factor 2)
- SPO11 (SPO11 initiator of meiotic double strand breaks)
- SYCE1 (synaptonemal complex central element protein 1)
- SYCE1L (synaptonemal complex central element protein 1 like)
- SYCE3 (synaptonemal complex central element protein 3)
- SYCP1 (synaptonemal complex protein 1)
- TDRD9 (tudor domain containing 9)
- TERB1 (telomere repeat binding bouquet formation protein 1)
- TERB2 (telomere repeat binding bouquet formation protein 2)
- TESMIN (testis expressed metallothionein like protein)
- TEX11 (testis expressed 11)
- TEX12 (testis expressed 12)
- TEX14 (testis expressed 14, intercellular bridge forming factor)
- TEX15 (testis expressed 15, meiosis and synapsis associated)
- TOP2A (DNA topoisomerase II alpha)
- TRIP13 (thyroid hormone receptor interactor 13)
- UCHL3 (ubiquitin C-terminal hydrolase L3)
- WASHC5 (WASH complex subunit 5)
- WEE2 (WEE2 oocyte meiosis inhibiting kinase)
- ZCWPW1 (zinc finger CW-type and PWWP domain containing 1)
- ZNF541 (zinc finger protein 541)
- ZSCAN21 (zinc finger and SCAN domain containing 21)
- ZWINT (ZW10 interacting kinetochore protein)
